Wnt-protein binding
Drosophila melanogaster, Gene Ontology annotations

Binding to a Wnt-protein, a secreted growth factor involved in signaling.

Identifier: GO:0017147
Parent terms: is a protein binding
Aspect: molecular function
Evidence codes: IBA biological aspect of ancestor; IDA direct assay; IEA electronic annotation; IMP mutant phenotype; IPI physical interaction

Genes annotated directly (18):
- arr (arrow): enables, IPI with wg PMID:16291792; IEA
- Cow (Carrier of Wingless): enables, IPI with wg PMID:25360738
- dlp (dally-like): enables, IDA (has input wg; part of positive regulation of canonical Wnt signaling pathway; occurs in extracellular region; part of imaginal disc-derived wing margin morphogenesis) PMID:19853561
- drl (derailed): enables, IPI with Wnt5 PMID:12660735
- Drl-2 (Derailed 2): enables, IPI with Wnt5 PMID:25981040
- fj (four-jointed): enables, IPI with Wnt4 PMID:15986451
- fz (frizzled): enables, IPI with Wnt2, Wnt4, wg PMID:12205098; IBA
- fz2 (frizzled 2): enables, IPI with Wnt2, Wnt4, wg PMID:12205098; IPI with wg PMID:16291792; IPI with wg PMID:22285813; IDA PMID:8717036; 1 more
- fz3 (frizzled 3): enables, IPI with Wnt2 PMID:12205098; IPI with wg PMID:12205098; IBA
- fz4 (frizzled 4): enables, IPI with Wnt4, wntD PMID:12205098; IBA
- Nrk (Neurospecific receptor kinase): enables, IBA
- otk (off-track): enables, IPI with Wnt4 PMID:21772251; IPI with Wnt2 PMID:25010066
- otk2 (off-track2): enables, IPI with Wnt2 PMID:25010066
- peg (pegasus): enables, IMP (has input wg; part of establishment of protein localization to extracellular region) PMID:34580289
- por (porcupine): enables, IPI with wg PMID:11821428; IPI with Wnt5 PMID:11821428; IBA
- Ror (Ror): enables, IBA
- Swim (Secreted Wg-interacting molecule): enables, IDA PMID:22203956
- wls (wntless): enables, IPI with wg PMID:18193037; IPI with wg PMID:22285813; IEA; IBA
